cellular sodium ion homeostasis (GO:0006883)
Danio rerio, FishEnrichr library GO Biological Process 2018

Set type: genes annotated to a Gene Ontology biological process

Genes (13):
atp1a1a, atp1a1b, atp1a2a, atp1a3a, atp1b1a, atp1b1b, atp1b2a, atp1b2b, atp1b3a, atp1b3b, atp1b4, atp6v1aa, tmprss3a
